Disease: hypotrichosis-lymphedema-telangiectasia syndrome
Species: Homo sapiens
Database: GenCC gene-disease validity submissions
Identifier: MONDO:0011914

Genes (1):
- SOX18 (SRY-box transcription factor 18): moderate (autosomal dominant, Ambry Genetics); limited (autosomal recessive, Ambry Genetics); strong (autosomal recessive, Genomics England PanelApp); limited (autosomal recessive, Labcorp Genetics (formerly Invitae)) PMID:12740761 PMID:30549413; 1 more
